# defense response to bacterium (GO:0042742)

Organism: Gallus gallus
Source: miEAA, GO Annotations indirect mature

microRNAs (1):
gga-miR-2131-5p
